Organism: Homo sapiens
Source: KEA3, mentha library
Content: binding partners from mentha

Interacting proteins (34):
- ANKRD28 (ankyrin repeat domain 28)
- BLM (BLM RecQ like helicase)
- C4BPB (complement component 4 binding protein beta)
- CD79A (CD79a molecule)
- CTDSP2 (CTD small phosphatase 2)
- CTNNA1 (catenin alpha 1)
- DNAJB2 (DnaJ heat shock protein family (Hsp40) member B2)
- HLA-B (major histocompatibility complex, class I, B)
- HLA-C (major histocompatibility complex, class I, C)
- HLA-E (major histocompatibility complex, class I, E)
- HSP90AB2P (heat shock protein 90 alpha family class B member 2, pseudogene)
- HSP90AB3P (heat shock protein 90 alpha family class B member 3, pseudogene)
- ISLR (immunoglobulin superfamily containing leucine rich repeat)
- LAMP3 (lysosome associated membrane protein 3)
- NPHP4 (nephrocystin 4)
- NRG1 (neuregulin 1)
- PCDHA12 (protocadherin alpha 12)
- PCDHB11 (protocadherin beta 11)
- PCDHGB1 (protocadherin gamma subfamily B, 1)
- PLAUR (plasminogen activator, urokinase receptor)
- PRKAB1 (protein kinase AMP-activated non-catalytic subunit beta 1)
- RPGR (retinitis pigmentosa GTPase regulator)
- RPGRIP1 (RPGR interacting protein 1)
- RPGRIP1L (RPGRIP1 like)
- SDF4 (stromal cell derived factor 4)
- SKAP1 (src kinase associated phosphoprotein 1)
- SLC18A1 (solute carrier family 18 member A1)
- SLC25A4 (solute carrier family 25 member 4)
- SPACA1 (sperm acrosome associated 1)
- TUBA3D (tubulin alpha 3d)
- TUBB1 (tubulin beta 1 class VI)
- TXNDC15 (thioredoxin domain containing 15)
- ZNG1A (Zn regulated GTPase metalloprotein activator 1A)
- ZNG1B (Zn regulated GTPase metalloprotein activator 1B)

Kinase: NEK4 (NIMA related kinase 4)
